Organism: Homo sapiens
Source: GenCC gene-disease validity submissions

Genes (1):
- MAN2A2 (mannosidase alpha class 2A member 2): limited (autosomal recessive, G2P) PMID:36357165; moderate (autosomal recessive, LiferaOmics) PMID:16754854 PMID:36357165

Disease: disorder of glycosylation
Identifier: MONDO:0024322
